Phenotype: Celiac disease
Species: Homo sapiens
Database: Human Phenotype Ontology gene annotations
Description: Celiac disease (CD) is an autoimmune condition affecting the small intestine, triggered by the ingestion of gluten, the protein fraction of wheat, barley, and rye. Clinical manifestations of CD are highly variable and include both gastrointestinal and non-gastrointestinal features. The hallmark of CD is an immune-mediated enteropathy. This term is included because the occurrence of CD is seen as a feature of a number of other diseases.
Identifier: HP:0002608
Synonyms: Celiac sprue; Coeliac disease; Coeliac sprue
Parent terms: is a Abnormal small intestine morphology; is a Immunologic hypersensitivity

Genes with this phenotype in their diseases (62):
- IFT74 (intraflagellar transport 74): Bardet-Biedl syndrome (ORPHA:110, very rare)
- BICRA (BRD4 interacting chromatin remodeling complex associated protein): Coffin-Siris syndrome 12 (OMIM:619325, 1/12)
- TCF4 (transcription factor 4): Primary sclerosing cholangitis (ORPHA:171, occasional)
- ODC1 (ornithine decarboxylase 1): Global developmental delay-alopecia-macrocephaly-facial dysmorphism-structural brain anomalies syndrome (ORPHA:544488, occasional)
- BBIP1 (BBSome interacting protein 1): Bardet-Biedl syndrome (ORPHA:110, very rare)
- CEP19 (centrosomal protein 19): Bardet-Biedl syndrome (ORPHA:110, very rare)
- MLXIPL (MLX interacting protein like): Williams-Beuren syndrome (OMIM:194050, occasional)
- IFT172 (intraflagellar transport 172): Bardet-Biedl syndrome (ORPHA:110, very rare)
- TBC1D7 (TBC1 domain family member 7): macrocephaly/megalencephaly syndrome, autosomal recessive (OMIM:248000, 2/2)
- LZTFL1 (leucine zipper transcription factor like 1): Bardet-Biedl syndrome (ORPHA:110, very rare)
- HLA-DQB1 (major histocompatibility complex, class II, DQ beta 1): celiac disease (OMIM:212750)
- MKS1 (MKS transition zone complex subunit 1): Bardet-Biedl syndrome (ORPHA:110, very rare)
- IL12A (interleukin 12A): Primary biliary cholangitis (ORPHA:186, occasional)
- CFAP418 (cilia and flagella associated protein 418): Bardet-Biedl syndrome (ORPHA:110, very rare)
- BBS12 (Bardet-Biedl syndrome 12): Bardet-Biedl syndrome (ORPHA:110, very rare)
- SATB2 (SATB homeobox 2): SATB2-associated syndrome due to a pathogenic variant (ORPHA:576283, occasional)
- ARPC5 (actin related protein 2/3 complex subunit 5): immunodeficiency 113 with autoimmunity and autoinflammation (OMIM:620565, 1/2)
- MED12 (mediator complex subunit 12): cholestasis-pigmentary retinopathy-cleft palate syndrome (OMIM:301068, 1/4)
- STAT3 (signal transducer and activator of transcription 3): STAT3-related early-onset multisystem autoimmune disease (OMIM:615952, 2/5)
- IGKC (immunoglobulin kappa constant): Recurrent infections associated with rare immunoglobulin isotypes deficiency (ORPHA:183675, very rare)
- BBS7 (Bardet-Biedl syndrome 7): Bardet-Biedl syndrome (ORPHA:110, very rare)
- TRAF3 (TNF receptor associated factor 3): immunodeficiency 132B (OMIM:621096, 1/1)
- BBS9 (Bardet-Biedl syndrome 9): Bardet-Biedl syndrome (ORPHA:110, very rare)
- TNPO3 (transportin 3): Primary biliary cholangitis (ORPHA:186, occasional)
- SGSM3 (small G protein signaling modulator 3): autosomal recessive intellectual developmental disorder 84 (OMIM:620401, 1/2)
- TTC8 (tetratricopeptide repeat domain 8): Bardet-Biedl syndrome (ORPHA:110, very rare)
- SEMA4D (semaphorin 4D): Primary sclerosing cholangitis (ORPHA:171, occasional)
- BBS2 (Bardet-Biedl syndrome 2): Bardet-Biedl syndrome (ORPHA:110, very rare)
- CDK4 (cyclin dependent kinase 4): primary autosomal recessive microcephaly 31 (OMIM:621507, 1/1)
- SOCS1 (suppressor of cytokine signaling 1): autoinflammatory syndrome with immunodeficiency (OMIM:619375, 1/10)
- TRIM32 (tripartite motif containing 32): Bardet-Biedl syndrome (ORPHA:110, very rare)
- MMEL1 (membrane metalloendopeptidase like 1): Primary biliary cholangitis (ORPHA:186, occasional)
- CEP290 (centrosomal protein 290): Bardet-Biedl syndrome (ORPHA:110, very rare)
- STAT5B (signal transducer and activator of transcription 5B): Laron syndrome with immunodeficiency (ORPHA:220465, occasional); growth hormone insensitivity syndrome with immune dysregulation 2, autosomal dominant (OMIM:618985, 1/9)
- IFT27 (intraflagellar transport 27): Bardet-Biedl syndrome (ORPHA:110, very rare)
- AIRE (autoimmune regulator): autoimmune polyendocrine syndrome type 1 (OMIM:240300, 1/13)
- SDCCAG8 (SHH signaling and ciliogenesis regulator SDCCAG8): Bardet-Biedl syndrome (ORPHA:110, very rare)
- IPO8 (importin 8): VISS syndrome (OMIM:619472, 2/12)
- BBS5 (Bardet-Biedl syndrome 5): Bardet-Biedl syndrome (ORPHA:110, very rare)
- IVNS1ABP (influenza virus NS1A binding protein): immunodeficiency 70 (OMIM:618969)
- TNFSF15 (TNF superfamily member 15): Primary biliary cholangitis (ORPHA:186, occasional)
- SRCAP (Snf2 related CREBBP activator protein): Floating-Harbor syndrome (OMIM:136140, 1/13); Floating-Harbor syndrome (ORPHA:2044, very rare)
- SCAPER (S-phase cyclin A associated protein in the ER): Bardet-Biedl syndrome (ORPHA:110, very rare)
- ARL6 (ARF like GTPase 6): Bardet-Biedl syndrome (ORPHA:110, very rare)
- ELN (elastin): Williams-Beuren syndrome (OMIM:194050, occasional)
- WAC (WW domain containing adaptor with coiled-coil): Facial dysmorphism-developmental delay-behavioral abnormalities syndrome due to 10p11.21p12.31 microdeletion (ORPHA:284169, occasional)
- IGHG2 (immunoglobulin heavy constant gamma 2 (G2m marker)): Recurrent infections associated with rare immunoglobulin isotypes deficiency (ORPHA:183675, very rare)
- IRF5 (interferon regulatory factor 5): Primary biliary cholangitis (ORPHA:186, occasional)
- GPR35 (G protein-coupled receptor 35): Primary sclerosing cholangitis (ORPHA:171, occasional)
- HLA-DQA1 (major histocompatibility complex, class II, DQ alpha 1): celiac disease (OMIM:212750)
- MST1 (macrophage stimulating 1): Primary sclerosing cholangitis (ORPHA:171, occasional)
- BBS1 (Bardet-Biedl syndrome 1): Bardet-Biedl syndrome (ORPHA:110, very rare)
- SPIB (Spi-B transcription factor): Primary biliary cholangitis (ORPHA:186, occasional)
- IL12RB1 (interleukin 12 receptor subunit beta 1): Primary biliary cholangitis (ORPHA:186, occasional)
- TBK1 (TANK binding kinase 1): autoinflammation with arthritis and vasculitis (OMIM:620880, 1/4)
- BBS10 (Bardet-Biedl syndrome 10): Bardet-Biedl syndrome (ORPHA:110, very rare)
- POU2AF1 (POU class 2 homeobox associating factor 1): Primary biliary cholangitis (ORPHA:186, occasional)
- SCLT1 (sodium channel and clathrin linker 1): Bardet-Biedl syndrome (ORPHA:110, very rare)
- MKKS (MKKS centrosomal shuttling protein): Bardet-Biedl syndrome (ORPHA:110, very rare)
- BBS4 (Bardet-Biedl syndrome 4): Bardet-Biedl syndrome (ORPHA:110, very rare)
- WDPCP (WD repeat containing planar cell polarity effector): Bardet-Biedl syndrome (ORPHA:110, very rare)
- NPHP1 (nephrocystin 1): Bardet-Biedl syndrome (ORPHA:110, very rare)

Genes in whose patients this phenotype was looked for and not seen (2):
- FLT3LG (fms related receptor tyrosine kinase 3 ligand): immunodeficiency 125 (OMIM:620926, 0/2)
- PTCRA (pre T cell antigen receptor alpha): immunodeficiency 126, susceptibility to (OMIM:620931, 0/1)
